Organism: Homo sapiens
Source: DSigDB
Evidence: approved drug, ChEMBL activity

Targets (19):
- CYP1A2 (cytochrome P450 family 1 subfamily A member 2): AC50 5011.87 nM; AC50 6309.57 nM
- CYP2C19 (cytochrome P450 family 2 subfamily C member 19): Potency 5011.9 nM; AC50 5011.87 nM
- CYP3A4 (cytochrome P450 family 3 subfamily A member 4): Potency 1000.0 nM; AC50 1000.0 nM; Potency 794.3 nM; AC50 794.33 nM
- GABRA1 (gamma-aminobutyric acid type A receptor subunit alpha1): Activity 0.0 Unspecified
- GABRA2 (gamma-aminobutyric acid type A receptor subunit alpha2): Activity 0.0 Unspecified
- GABRA3 (gamma-aminobutyric acid type A receptor subunit alpha3): Activity 0.0 Unspecified
- GABRA4 (gamma-aminobutyric acid type A receptor subunit alpha4): Activity 0.0 Unspecified
- GABRA5 (gamma-aminobutyric acid type A receptor subunit alpha5): Activity 0.0 Unspecified
- GABRA6 (gamma-aminobutyric acid type A receptor subunit alpha6): Activity 0.0 Unspecified
- GABRB1 (gamma-aminobutyric acid type A receptor subunit beta1): Activity 0.0 Unspecified
- GABRB2 (gamma-aminobutyric acid type A receptor subunit beta2): Activity 0.0 Unspecified
- GABRB3 (gamma-aminobutyric acid type A receptor subunit beta3)
- GABRD (gamma-aminobutyric acid type A receptor subunit delta): Activity 0.0 Unspecified
- GABRE (gamma-aminobutyric acid type A receptor subunit epsilon): Activity 0.0 Unspecified
- GABRG1 (gamma-aminobutyric acid type A receptor subunit gamma1): Activity 0.0 Unspecified
- GABRG2 (gamma-aminobutyric acid type A receptor subunit gamma2): Activity 0.0 Unspecified
- GABRG3 (gamma-aminobutyric acid type A receptor subunit gamma3): Activity 0.0 Unspecified
- GABRP (gamma-aminobutyric acid type A receptor subunit pi): Activity 0.0 Unspecified
- GABRQ (gamma-aminobutyric acid type A receptor subunit theta): Activity 0.0 Unspecified

Compound: Etomidate
